Organism: Homo sapiens
Source: miEAA, miRBase Seed family mature

microRNAs (1):
hsa-miR-1288-5p

microRNA set: CAGAUCA
